# negative regulation of protein refolding

Organism: Rattus norvegicus
Source: Gene Ontology annotations
Aspect: biological process
Evidence codes: IDA direct assay; IEA electronic annotation; IMP mutant phenotype; ISO sequence orthology

Any process that decreases the rate, frequency, or extent of protein refolding. Protein refolding is the process carried out by a cell that restores the biological activity of an unfolded or misfolded protein, using helper proteins such as chaperones.

Genes annotated directly (5):
- Bag5 (BAG cochaperone 5): involved in, IMP PMID:15603737
- Hdac4 (histone deacetylase 4): involved in, ISO
- Pdcl (phosducin like): involved in, IDA PMID:12060742
- Snrnp70 (small nuclear ribonucleoprotein U1 subunit 70): involved in, IEA; ISO
- St13 (ST13, Hsp70 interacting protein): involved in, IDA PMID:9183013

Identifier: GO:0061084
Parent terms: is a regulation of protein refolding; is a negative regulation of protein folding
Regulates: negatively regulates protein refolding
